# phagocytic vesicle membrane

Organism: Gallus gallus
Source: Gene Ontology annotations
Aspect: cellular component
Evidence codes: IBA biological aspect of ancestor; IEA electronic annotation

The lipid bilayer surrounding a phagocytic vesicle.

Genes annotated directly (4):
- PIKFYVE (phosphoinositide kinase, FYVE-type zinc finger containing): is active in, IBA | located in, IEA
- PIP4P1 (phosphatidylinositol-4,5-bisphosphate 4-phosphatase 1): is active in, IBA
- SLC11A1 (solute carrier family 11 member 1): is active in, IBA
- SLC15A2 (solute carrier family 15 member 2): is active in, IEA | located in, IEA

Genes annotated directly: located in, IEA (26):
TCIRG1, LAMP2, INPP5B, SYT7, RAB8A, RAB8B, SLC48A1, RAB11AL, RAB9B, A0A8V1ABB1, RAB39A, RAB7B, RAB22A, RAB20, HVCN1, RAB11A, OCRL, RAB31, SLC9A9, RAB34, VAMP7, RAB10, RAB43, MPEG1, APPL2,
RAB23

Further genes annotated to more specific terms (1):
LAMP1

Identifier: GO:0030670
Synonyms: phagosome membrane
Parent terms: is a endocytic vesicle membrane; part of phagocytic vesicle
Child terms with annotated genes: early phagosome membrane (2); phagolysosome membrane (2)
